Organism: Homo sapiens
Source: ChEA3 tissue library, fibroblast
Content: genes co-expressed with the factor in samples of this tissue

Co-expressed genes (300):
MARVELD3, CCR4, SRCIN1, RP11-93O17.2, KIAA1210, DCUN1D3, BCDIN3D, UBTFL9, CNKSR2, FGF8, RP11-113I24.1, EFR3B, PPM1N, RP5-994D16.11, ERCC4, PGBD4, GPR85, SULT1A1, LRRC37A, TIMM50, ZNF578, PCDHB1, PAK3, MTHFD2P1, C16orf54,
RP11-43P5.1, PTGIR, CNR2, DNASE1, TRIM41, TNFRSF13C, HMGN1P14, TRIM72, ZNF268, MIA2, ZNF652, STRIP2, SYT14, ZNF333, TIAL1, TOX4, LLNLF-187D8.1, MYOG, DPP6, U2AF1L4, RPGRIP1, PDE11A, RP11-473P24.2, ZNF100, ARID3A,
FBXL17, GRM3, LANCL3, GPR35, WNT3, FAM184B, PCDH17, FGF18, ZDHHC15, SCUBE1, RAD51C, GRIN2A, RNASEH2B, TRPM4, ZNF527, ZNF397, TTC7B, ELAVL3, FMR1, XKR4, NEUROD1, HNRNPA1P40, HIF3A, RHD, SPATA17,
PDGFA, PCDH9, ZSWIM1, CELF4, KCNJ3, HAUS5, CHST5, RP11-334E6.2, PAX5, CD226, ZNF26, C10orf67, AC073055.2, SDC3, SHOX, ADH6, RP11-451G4.2, GPLD1, BTBD7P1, CD47, CFAP157, RSRC1, SLITRK5, GPATCH2, SLITRK4,
LTB4R, KLHL30, EFCAB11, DAW1, TNFRSF25, PPIL6, SPATA4, MPZL3, TIPE1, FAM110B, ZNF506, RUNX3, RBM22P2, MS4A2, GPALPP1, KCNMB1, USF1, MON1B, RAB12, HNRNPA1P54, ADNP, ACSF3, VAMP2, PER2, ARHGEF26,
MOGAT3, PDZD7, STK31, AC136616.1, AMER3, GDPGP1, STARD9, PIGX, H2BC26, SUZ12P1, IL5RA, RP11-503N18.5, RAD52, LIPH, VRK3, ZNF280B, SENP2, FBXO48, PPARA, CACNG2, CACNA1A, AHDC1, ZNF570, TTC39C, EMP2,
EMX2, ANKS1B, ITGAX, ERBB3, HSP90AB7P, MYO9A, PCNX2, ZNF546, ANKRD13D, DENND4A, CTD-2369P2.10, ZNF320, RP11-354K4.1, KLHL33, CADPS, CDKAL1, CCDC180, HLA-DQA1, PRCP, SLC13A1, COL19A1, RP1-34L19.1, CTSLP2, FADS3, GCM1,
HOMER2, SIX3, SLC3A1, CYCSP35, DR1, SLC26A4, KCNJ15, AC000367.1, BTBD9, FGF12, RBM23, LDB3, USP49, MDGA2, SLC25A48, SLC29A4, CCNC, ZBTB20, RREB1, ZNF66, RSKR, NOX4, ZNF891, CADM2, GABBR2,
EYA1, SLC35A3, SERAC1, LRRC4C, NMD3, CRPPA, RBM20, CAMK2B, RGS9, PLD5, FFAR2, METTL16, AC083899.1, SHE, RPS3AP46, DAAM1, LRP2, ABC7-42418200C9.1, MRPS23, MAFF, PIAS2, PTAFR, HCAR1, ZBTB25, CD3G,
MARVELD2, DIPK2B, GJD2, RPL32P3, ICA1L, GRAMD4P3, PAX1, AL513523.1, AL513523.2, KLLN, PLEKHA3, TRIM38, CSMD1, NOG, ZNF778, SFI1, CARD8, RP11-111M22.2, KLF2P4, RAD54L2, RBFOX3, SLCO2B1, LGI1, KXD1, LMO3,
OR6C2, SHROOM1, THRB, OR5H1, MIR1915HG, LYPD4, FAM234B, RP11-38O23.4, NLGN3, GINS4, CACNA1E, NWD1, ECM1P1, CHST6, SLC25A16, RP11-10O17.1, RP11-44M6.3, CDC27P1, PRRT2, LAT2, GRIN2B, MYH7B, KANK1, HDHD3, CACNA1D,
SAMD12, CHST12, ELAPOR1, PRKN, ATP1B2, MS4A10, SRSF4, ZBTB8B, ZNF347, NOCT, AC091493.1, SRGAP2B, NHLRC2, REXO1L1P, BPNT1, CDKL1, CT476828.20, BCORP1, ZNG1E, STXBP4, RP11-566K19.12, PRLHR, ALG14, ZNF200, COMMD4

Transcription factor: ZNF70 (zinc finger protein 70)
